# response to UV

Organism: Aspergillus nidulans FGSC A4
Source: Gene Ontology annotations
Aspect: biological process
Evidence codes: IEA electronic annotation

Any process that results in a change in state or activity of a cell or an organism (in terms of movement, secretion, enzyme production, gene expression, etc.) as a result of an ultraviolet radiation (UV light) stimulus. Ultraviolet radiation is electromagnetic radiation with a wavelength in the range of 10 to 380 nanometers.

Genes annotated directly (2):
- ANIA_00604 (UV-endonuclease UVE-1): involved in, IEA
- ANIA_04272 (DNA repair protein RAD16): involved in, IEA

Further genes annotated to more specific terms (10):
- ANIA_06517 (replication factor C subunit 4)
- ANIA_04331 (DNA repair protein RAD10)
- ANIA_02969 (replication factor C subunit 2)
- ANIA_06303 (replication factor C subunit 1)
- ANIA_06300 (replication factor C subunit 5)
- ANIA_07308 (uncharacterized protein)
- atrA (protein kinase MEC1)
- rad14 (DNA repair protein RAD14)
- ANIA_00387 (deoxyribodipyrimidine photo-lyase PHR1)
- ANIA_07325 (DNA-directed DNA polymerase delta POL3)

Identifier: GO:0009411
Synonyms: response to ultraviolet light stimulus; response to ultraviolet radiation stimulus; response to UV light stimulus; response to UV radiation stimulus
Parent terms: is a response to light stimulus
Child terms with annotated genes: cellular response to UV (12); response to UV-A (1)
